Organism: Rattus norvegicus
Source: Wikipathways, Enrichment Map gene sets

Genes (58):
Agtr1a, Agtr2, Atp8a1, Avpr1b, Bdkrb1, Bdkrb2, Brs3, C3ar1, Cckar, Cckbr, Ccr10, Ccr2, Ccr3, Ccr5, Ccr6, Ccr7, Cxcr1, Cxcr4, Cxcr6, Ednra, Ednrb, Fpr1, Fpr2, Fpr3, Fshr,
Galr1, Galr2, Galr3, Ghsr, Gnrhr, Grpr, Lhcgr, Mc2r, Mc3r, Mc4r, Mc5r, Nmbr, Npy1r, Npy2r, Npy4r, Npy5r, Ntsr1, Ntsr2, Oprd1, Oprk1, Oprl1, Oprm1, Oxtr, Sstr1, Sstr2,
Sstr3, Sstr4, Sstr5, Tac4, Tacr1, Tacr2, Tacr3, Tshr

Pathway: Peptide GPCRs
Identifier: WP131
